leptin-mediated signaling pathway
Bos taurus, Gene Ontology annotations

The series of molecular signals initiated by leptin binding to its receptor on the surface of a cell, and ending with the regulation of a downstream cellular process, e.g. transcription. Leptin is a hormone manufactured primarily in the adipocytes of white adipose tissue, and the level of circulating leptin is directly proportional to the total amount of fat in the body.

Identifier: GO:0033210
Synonyms: leptin-mediated signalling pathway
Parent terms: is a cytokine-mediated signaling pathway; part of cellular response to leptin stimulus
Child terms with annotated genes: negative regulation of appetite by leptin-mediated signaling pathway (4)
Aspect: biological process
Evidence codes: IBA biological aspect of ancestor; IEA electronic annotation; ISS sequence or structural similarity

Genes annotated directly (4):
- LEP (leptin): involved in, IEA; ISS
- LEPR (leptin receptor): involved in, IEA
- SIRT1 (sirtuin 1): involved in, IEA
- STAT3 (signal transducer and activator of transcription 3): involved in, IBA; IEA; ISS

Further genes annotated to more specific terms (3):
BBS4, MKKS, BBS2
